# metalloendopeptidase activity

Organism: Macaca mulatta
Source: Gene Ontology annotations
Aspect: molecular function
Evidence codes: IBA biological aspect of ancestor; IEA electronic annotation; ISS sequence or structural similarity

Catalysis of the hydrolysis of internal, alpha-peptide bonds in a polypeptide chain by a mechanism in which water acts as a nucleophile, one or two metal ions hold the water molecule in place, and charged amino acid side chains are ligands for the metal ions.

Genes annotated directly (2):
- MME (membrane metalloendopeptidase): enables, IEA; IBA; ISS
- PMPCA (peptidase, mitochondrial processing subunit alpha): enables, IEA | contributes to, IEA

Genes annotated directly: enables, IEA; IBA (32):
ADAM11, ADAM15, ADAM17, ADAM19, ADAM2, ADAM22, ADAM23, ADAM28, ADAM9, ADAMTS1, ADAMTS10, ADAMTS13, ADAMTS14, ADAMTS16, ADAMTS18, ADAMTS3, ADAMTS7, BMP1, ECE1, KEL, MEP1B, MIPEP, MMP15, MMP2, MMP25,
NLN, NRDC, RCE1, SPG7, SPRTN, THOP1, TRABD2A

Genes annotated directly: enables, IBA; IEA (65):
- A0A1D5QP04
- A0A5F7ZIX6
- ADAM1 (a disintegrin and metalloproteinase domain 1)
- ADAM12 (ADAM metallopeptidase domain 12)
- ADAM18 (ADAM metallopeptidase domain 18)
- ADAM20 (ADAM metallopeptidase domain 20)
- ADAM21 (ADAM metallopeptidase domain 21)
- ADAM29 (ADAM metallopeptidase domain 29)
- ADAM30 (ADAM metallopeptidase domain 30)
- ADAM33 (ADAM metallopeptidase domain 33)
- ADAM7 (ADAM metallopeptidase domain 7)
- ADAM8 (ADAM metallopeptidase domain 8)
- ADAMDEC1 (ADAM like decysin 1)
- ADAMTS12 (ADAM metallopeptidase with thrombospondin type 1 motif 12)
- ADAMTS15 (ADAM metallopeptidase with thrombospondin type 1 motif 15)
- ADAMTS17 (ADAM metallopeptidase with thrombospondin type 1 motif 17)
- ADAMTS19 (ADAM metallopeptidase with thrombospondin type 1 motif 19)
- ADAMTS2 (ADAM metallopeptidase with thrombospondin type 1 motif 2)
- ADAMTS20 (ADAM metallopeptidase with thrombospondin type 1 motif 20)
- ADAMTS4 (ADAM metallopeptidase with thrombospondin type 1 motif 4)
- ADAMTS5 (ADAM metallopeptidase with thrombospondin type 1 motif 5)
- ADAMTS6 (ADAM metallopeptidase with thrombospondin type 1 motif 6)
- ADAMTS8 (ADAM metallopeptidase with thrombospondin type 1 motif 8)
- ADAMTS9 (ADAM metallopeptidase with thrombospondin type 1 motif 9)
- AFG3L2 (AFG3 like matrix AAA peptidase subunit 2)
- ASTL (astacin like metalloendopeptidase)
- ECEL1 (endothelin converting enzyme like 1)
- IDE (insulin degrading enzyme)
- LOC114679594 (disintegrin and metalloproteinase domain-containing protein 20-like)
- LOC702851
- LOC709999 (disintegrin and metalloproteinase domain-containing protein 1a-like)
- LOC713573 (disintegrin and metalloproteinase domain-containing protein 21-like)
- LOC713632 (disintegrin and metalloproteinase domain-containing protein 20-like)
- MEP1A (meprin A subunit alpha)
- MMEL1 (membrane metalloendopeptidase like 1)
- MMP1 (matrix metallopeptidase 1)
- MMP10 (matrix metallopeptidase 10)
- MMP11 (matrix metallopeptidase 11)
- MMP12 (matrix metallopeptidase 12)
- MMP13 (matrix metallopeptidase 13)
- MMP14 (matrix metallopeptidase 14)
- MMP16 (matrix metallopeptidase 16)
- MMP17 (matrix metallopeptidase 17)
- MMP19 (matrix metallopeptidase 19)
- MMP20 (matrix metallopeptidase 20)
- MMP21 (matrix metallopeptidase 21)
- MMP23 (matrix metallopeptidase 23)
- MMP24 (matrix metallopeptidase 24)
- MMP26 (matrix metallopeptidase 26)
- MMP27 (matrix metallopeptidase 27)
- MMP28 (matrix metallopeptidase 28)
- MMP3 (matrix metallopeptidase 3)
- MMP7 (matrix metallopeptidase 7)
- MMP8 (matrix metallopeptidase 8)
- MMP9 (matrix metallopeptidase 9)
- OMA1 (OMA1 zinc metallopeptidase)
- PAPPA (pappalysin 1)
- PAPPA2 (pappalysin 2)
- PHEX (phosphate regulating endopeptidase X-linked)
- PITRM1 (pitrilysin metallopeptidase 1)
- PMPCB (peptidase, mitochondrial processing subunit beta)
- TLL1 (tolloid like 1)
- TLL2 (tolloid like 2)
- TRABD2B (TraB domain containing 2B)
- ZMPSTE24 (zinc metallopeptidase STE24)

Genes annotated directly: enables, IEA (10):
- ACE (angiotensin I converting enzyme)
- ADAM10 (ADAM metallopeptidase domain 10)
- ATP23 (ATP23 metallopeptidase and ATP synthase assembly factor homolog)
- CIROP (ciliated left-right organizer metallopeptidase)
- ECE2 (endothelin converting enzyme 2)
- LMLN (leishmanolysin like peptidase)
- MBTPS2 (membrane bound transcription factor peptidase, site 2)
- UQCRC2 (ubiquinol-cytochrome c reductase core protein 2)
- YBEY (ybeY metalloendoribonuclease)
- YME1L1 (YME1 like 1 ATPase)

Shown not to apply (1):
- ADAMTSL2 (ADAMTS like 2): enables, IBA

Identifier: GO:0004222
Parent terms: is a endopeptidase activity; is a metallopeptidase activity
